GM1 gangliosidosis type 1
Drosophila melanogaster, Alliance of Genome Resources disease annotations

A GM1 gangliosidosis that is characterized by rapid psychomotor deterioration beginning within 6 months of birth, generalized central nervous system involvement, hepatosplenomegaly, facial dysmorphism, macular cherry-red spots, skeletal dysplasia, and early death.

Identifier: DOID:0080502
Synonyms: generalized GM1 gangliosidosis, infantile form; generalized GM1 gangliosidosis, type 1; generalized GM1 gangliosidosis, type I; GM1G1; GM1-gangliosidoses type I; GM1-gangliosidosis type I
Parent terms: is a heart disease; is a GM1 gangliosidosis
Evidence codes: IEA electronic annotation

Associated genes (2):
- Ect3 (Ectoderm-expressed 3): implicated via orthology, IEA based on GLB1 (Hsa)
- Gal (beta galactosidase): implicated via orthology, IEA based on GLB1 (Hsa)
